Organism: Mus musculus
Source: miEAA, miRWalk GO mature

microRNAs (12):
mmu-miR-136-5p, mmu-miR-149-5p, mmu-miR-15a-5p, mmu-miR-181a-5p, mmu-miR-24-3p, mmu-miR-26a-5p, mmu-miR-301b-3p, mmu-miR-324-3p, mmu-miR-340-5p, mmu-miR-425-5p, mmu-miR-7b-5p, mmu-miR-9-5p

microRNA set: GO0005313 l glutamate transmembrane transporter activity
